normal histone H3-K9 acetylation at protein coding gene during vegetative growth
Schizosaccharomyces pombe, PomBase single-locus phenotype annotations

A cellular process phenotype observed in the vegetative growth phase of the life cycle in which acetylation of lysine at position 9 of histone H3 in regions containing protein-coding genes is normal (i.e. indistinguishable from wild type).

Identifier: FYPO:0007220
Synonyms: normal histone H3-K9 acetylation at protein-coding gene during vegetative growth; normal histone H3K9 acetylation at protein coding gene during vegetative growth
Parent terms: is a normal histone H3-K9 acetylation during vegetative growth

Genes whose perturbation gives this phenotype (1):
- mst2 (histone acetyltransferase Mst2): mst2delta (deletion, Western blot assay) PMID:31260531
